Organism: Homo sapiens
Source: DGIdb

Targets (4):
- ABCB1 (ATP binding cassette subfamily B member 1): PharmGKB
- CYP2D6 (cytochrome P450 family 2 subfamily D member 6 (gene/pseudogene)): FDA
- SLC18A1 (solute carrier family 18 member A1): inhibitor; GuideToPharmacology
- SLC18A2 (solute carrier family 18 member A2): inhibitor; ChEMBL, GuideToPharmacology, TEND, TTD, TdgClinicalTrial

Compound: TETRABENAZINE
